# futile creatine cycle

Organism: Mus musculus
Source: Gene Ontology annotations
Aspect: biological process
Evidence codes: IDA direct assay

The phosphorylation and dephosphorylation of creatine in a futile cycle, which dissipates the high energy charge of phosphocreatine as heat without performing any mechanical or chemical work. The futile creatine cycle takes place in thermogenic fat cells and is part of adaptive thermogenesis.

Genes annotated directly (2):
- Alpl (alkaline phosphatase, liver/bone/kidney): involved in, IDA PMID:33981039
- Ckb (creatine kinase, brain): involved in, IDA PMID:33597756

Identifier: GO:0140651
Parent terms: is a metabolic process; part of adaptive thermogenesis
